purine ribonucleoside biosynthetic process
Homo sapiens, Harmonizome dataset GO Biological Process Annotations 2015

The chemical reactions and pathways resulting in the formation of any purine ribonucleoside, a nucleoside in which purine base is linked to a ribose (beta-D-ribofuranose) molecule. (Gene Ontology, GO_0046129)

Link: http://amigo.geneontology.org/amigo/term/GO:0046129
Set type: biological process

Genes (86):
ACACA, ACACB, ACOT7, ADA, ADA2, ADK, ADSL, ADSS1, ADSS2, AK1, AK2, AK3, AK5, AK9, ALDOA, AMD1, APRT, ATP5F1A, ATP5F1B, ATP5F1C, ATP5F1D, ATP5F1E, ATP5MC1, ATP5MC2, ATP5MC3,
ATP5ME, ATP5MF, ATP5MG, ATP5MGL, ATP5PB, ATP5PD, ATP5PF, ATP5PO, ATP6V0A1, ATP6V0A2, ATP6V0A4, CHCHD10, COASY, DCAKD, DMAC2L, GMPS, GUK1, HPRT1, IMPDH1, IMPDH2, LDHC, MAPDA, MAT1A, MAT2A, MAT2B,
MT-ATP6, MT-ATP8, MTAP, NIPSNAP2, NME1, NME3, NME4, NME5, NME6, NME7, NME8, NME9, NT5E, PANK1, PANK2, PANK3, PANK4, PAPSS1, PAPSS2, PKLR, PPCDC, PPCS, PRKAG2, PRPS2, PRTFDC1,
RP2, SLC25A13, SLC26A1, SLC26A2, SLC35B2, SLC35B3, STOML2, SURF1, TCIRG1, TGFB1, VPS9D1
